Organism: Danio rerio
Source: Alliance of Genome Resources curated wild-type expression
Aspect: zebrafish anatomy

Genes expressed here (2):
- cldn5b (claudin 5b): (Hatching:Long-pec, RNA in situ) PMID:20653957
- cldn5a (claudin 5a): (Hatching:Long-pec, RNA in situ) PMID:20653957; (Hatching:Pec-fin, RNA in situ) PMID:20653957; 1 more

Structure: hyaloid artery
Artery that is internal to the eye.
Identifier: ZFA:0005045
Synonyms: hyaloid arteries
Parent terms: is a artery; part of hyaloid vessel
